Curated Gene Ontology annotations of one organism
Evidence codes: ISS sequence or structural similarity

mitochondrial inner membrane (cellular component, GO:0005743)
- MT-CYB (Cytochrome b): located in, ISS

Organism: Chrotomys sibuyanensis
